Phenotype: chemical compound accumulation: decreased (phosphate ion)
Species: Candida albicans SC5314
Database: Candida Genome Database phenotype annotations
Parent terms: is a chemical compound accumulation: decreased

Genes whose perturbation gives this phenotype (1):
- PHO84 (phosphate transporter): null, homozygous diploid, classical genetics, decrease in the amount of acid-labile phosphate PMID:37843297; null, homozygous diploid, classical genetics PMID:28566496
